Organism: Homo sapiens
Source: Harmonizome dataset InterPro Predicted Protein Domain Annotations
Set type: protein domain
Association: protein-protein domain associations by sequence similarity to domain signatures
Measurement: association by computational motif search

Genes (183):
AFDN, ANKUB1, APBB1IP, ARAF, ARAP3, ARHGAP20, ASPSCR1, ATG12, AXIN1, AXIN2, BAG1, BAG6, BRAF, DDI1, DDI2, DGKQ, DIXDC1, DVL1, DVL2, DVL3, ELOB, EPB41, EPB41L1, EPB41L2, EPB41L3,
EPB41L4A, EPB41L4B, EPB41L5, EZR, FAF1, FAF2, FARP1, FARP2, FAU, FBXO7, FRMD1, FRMD3, FRMD4A, FRMD4B, FRMD5, FRMD6, FRMD7, FRMPD1, FRMPD2, FRMPD3, FRMPD4, GABARAP, GABARAPL1, GABARAPL2, GABPA,
GRB10, GRB14, GRB7, HERPUD1, HERPUD2, IKBKB, IQUB, ISG15, MAP1LC3A, MAP1LC3B, MAP1LC3B2, MAP1LC3C, MIDN, MSN, MYLIP, MYO7A, MYO7B, MYO9A, MYO9B, NEDD8, NF2, NFATC2IP, NPLOC4, NSFL1C, NUB1,
OASL, PCGF6, PIK3C2A, PIK3C2B, PIK3C2G, PIK3CA, PIK3CB, PIK3CD, PIK3CG, PLCE1, PLEKHG5, PPP1R13B, PRKN, PTK2, PTK2B, PTPN13, PTPN14, PTPN21, PTPN3, PTPN4, RAD23A, RAD23B, RADIL, RAF1, RALGDS,
RAPGEF2, RAPGEF3, RAPGEF4, RAPGEF5, RAPGEFL1, RAPH1, RASIP1, RASSF1, RASSF10, RASSF2, RASSF3, RASSF4, RASSF5, RASSF6, RASSF7, RASSF8, RASSF9, RBCK1, RDX, RGL1, RGL2, RGL3, RGS12, RGS14, RIN2,
RPS27A, SACS, SF3A1, SHARPIN, SNRNP25, SNX27, SUMO1, SUMO2, SUMO3, SUMO4, TBCB, TBCE, TBCEL, TECR, TLN1, TLN2, TMUB1, TMUB2, TP53BP2, UBA52, UBAC1, UBB, UBC, UBD, UBFD1,
UBL3, UBL4A, UBL4B, UBL5, UBL7, UBLCP1, UBQLN1, UBQLN2, UBQLN3, UBQLN4, UBQLNL, UBTD1, UBTD2, UBXN1, UBXN10, UBXN11, UBXN2A, UBXN2B, UBXN4, UBXN6, UBXN7, UBXN8, UFM1, UHRF1, UHRF2,
USP14, USP15, USP24, USP47, USP48, VCPIP1, YOD1, ZFAND4

Gene set: Ubiquitin-related domain
Link: https://www.ebi.ac.uk/interpro/entry/IPR029071
